Matrix metalloproteinase-12 (MMP-12)
Therapeutic Target Database, clinical trial target

Gene: MMP12
Synonyms: Macrophage metalloelastase; Macrophage elastase; MME; ME; HME
Class: Peptidase
EC number: EC 3.4.24.65
Function: Has significant elastolytic activity. Can accept large and small amino acids at the P1' site, but has a preference for leucine. Aromatic or hydrophobic residues are preferred at the P1 site, with small hydrophobic residues (preferably alanine) occupying P3. May be involved in tissue injury and remodeling.

Drugs by highest clinical status
Phase 1: FP-025 (inhibitor); Neovastat (inhibitor)
Patented: PMID29130358-Compound-Figure17(12) (inhibitor); PMID29130358-Compound-Figure17(10) (inhibitor); PMID29130358-Compound-Figure17(11) (inhibitor)
Discontinued in Phase 2: AZD1236 (inhibitor); GM6001 (inhibitor)
Discontinued in Phase 1: V85546 (inhibitor)
Investigative: MMP-408 (inhibitor); PF-00356231 (inhibitor); RXP-470 (inhibitor); 5-(3'-cyanobiphenyl-4-yl)-3-hydroxypentanoic acid (inhibitor); N-oxo-2-[(4-phenylphenyl)sulfonylamino]ethanamide (inhibitor); N-(biphenyl-4-ylsulfonyl)-D-leucine (inhibitor); PMID24900526C5  (inhibitor); WAY-644 (inhibitor); PMID22153340C20 (inhibitor); N-Hydroxy-2-(4-methoxy-benzenesulfonyl)benzamide (inhibitor); RXP470.1 (inhibitor); 2-(2-(biphenyl-4-yl)ethylthio)acetic acid (inhibitor); 2-(2-(biphenyl-4-yl)ethylsulfinyl)acetic acid (inhibitor); N-(dibenzo[b,d]thiophen-3-ylsulfonyl)-L-valine (inhibitor); AGELADINE A (inhibitor); 5-(biphenyl-4-yl)-3-oxopentanoic acid (inhibitor); N-[(4-methoxyphenyl)sulfonyl]-D-alanine (inhibitor); 5-(biphenyl-4-yl)-3-methoxypentanoic acid (inhibitor); N-oxo-2-(phenylsulfonylamino)ethanamide (inhibitor); PUP-1 (inhibitor); CP-271485 (inhibitor); PMID24900526C1 (inhibitor); 4-(4-(dec-1-ynyl)phenyl)-4-oxobutanoic acid (inhibitor); 5-(4'-cyanobiphenyl-4-yl)-3-hydroxypentanoic acid (inhibitor); 2-(2-(biphenyl-4-yl)ethylsulfonyl)acetic acid (inhibitor); 3-(4-Phenylethynylbenzoyl)nonanoic acid (inhibitor); 3-Benzenesulfonyl-heptanoic acid hydroxyamide (inhibitor); (+/-)5-(biphenyl-4-yl)-3-hydroxypentanoic acid (inhibitor); 3-(4-(2-phenylethynyl)benzoyl)pentanoic acid (inhibitor); 3-Cyclohexanesulfonyl-heptanoic acid hydroxyamide (inhibitor); 2-(Biphenyl-4-ylsulfonyl)N-hydroxybenzamide (inhibitor); [2-(Biphenyl-4-sulfonyl)phenyl]acetic Acid (inhibitor); N-Hydroxy-2-(4-phenoxy-benzenesulfonyl)benzamide (inhibitor); Acetate Ion (inhibitor)
